Set: Phencyclidine Abuse
Species: Homo sapiens
Database: Harmonizome dataset CTD Gene-Disease Associations
Description: A substance abuse that involves the recurring use of phencyclidine (PCP) drugs despite negative consequences. (Human Disease Ontology, DOID_5062)
Link: http://ctdbase.org/detail.go?type=disease&acc=MESH:D010623
Set type: disease
Association: gene-disease associations by manual literature curation
Measurement: association by literature curation

Genes (7):
- CALM2 (calmodulin 2)
- CALM1 (calmodulin 1)
- FDFT1 (farnesyl-diphosphate farnesyltransferase 1)
- CAMK2B (calcium/calmodulin dependent protein kinase II beta)
- APOL2 (apolipoprotein L2)
- GCC1 (GRIP and coiled-coil domain containing 1)
- SCARB1 (scavenger receptor class B member 1)
